# Retinoblastoma

Organism: Homo sapiens
Source: Harmonizome dataset CTD Gene-Disease Associations
Set type: disease
Association: gene-disease associations by manual literature curation
Measurement: association by literature curation

A retinal cell cancer and malignant neoplasm of retina and neuroblastoma and neuroendocrine tumors that derives_from the tissues of the retina. (Human Disease Ontology, DOID_768)

Genes (10):
RB1, TOP2A, SOD2, CDKN1A, RELA, TP53, BAX, EDNRB, PMAIP1, BCL2

Link: http://ctdbase.org/detail.go?type=disease&acc=MESH:D012175
